Trihexosylceramide (d18:1/22:0)
Homo sapiens, Harmonizome dataset HMDB Metabolites of Enzymes

Link: http://www.hmdb.ca/metabolites/HMDB04882
Set type: metabolite
Association: protein-metabolite associations by manual literature curation
Measurement: association by literature curation

Genes (62):
CERT1 CD1C HEXA SMPD4 PIGG CD1A ACER2 PIGW CD1E GBA1 CD1B SMPD2 SMPD3 PIGY ABCA7 PIGA UGCG HEXB PIGF B3GALNT1 GLA GBGT1 PIGT B3GNT5 PIGQ
PIGU ENPP7 ASAH1 PIGK ASAH2 PIGH PIGV PIGN GPAA1 PIGB PIGP GLTPD2 PIGM ASAH2B GM2A GBA2 CPTP SMPD1 KLRB1 GALC LBP PIGL PIGS PIGC PIGX
PLEKHA8 PLEKHA8P1 GLTP A4GALT PIGZ CERS5 CERS1 B3GALT5 NPC2 CD1D ACER1 PIGO
